positive regulation of Fc-gamma receptor signaling pathway involved in phagocytosis
Mus musculus, Gene Ontology annotations

Any process that activates or increases the frequency, rate or extent of Fc-gamma receptor signaling pathway involved in phagocytosis.

Identifier: GO:1905451
Synonyms: positive regulation of Fc gamma receptor-dependent phagocytosis; positive regulation of Fc-gamma receptor signalling pathway involved in phagocytosis; positive regulation of Fcgamma receptor-mediated phagocytosis; positive regulation of IgG-mediated phagocytosis; up regulation of Fc gamma receptor-dependent phagocytosis; up regulation of Fc-gamma receptor signaling pathway involved in phagocytosis
Parent terms: is a positive regulation of phagocytosis; is a positive regulation of Fc receptor mediated stimulatory signaling pathway
Regulates: positively regulates Fc-gamma receptor signaling pathway involved in phagocytosis
Aspect: biological process
Evidence codes: IMP mutant phenotype

Genes annotated directly (1):
- Appl2 (adaptor protein, phosphotyrosine interaction, PH domain and leucine zipper containing 2): involved in, IMP PMID:25568335
